# abnormality of ion homeostasis

Organism: Homo sapiens
Source: Harmonizome dataset HPO Gene-Disease Associations
Set type: phenotype
Association: gene-phenotype associations by mapping disease genes to disease phenotypes
Measurement: association by data aggregation

Abnormality of the homeostasis (concentration) of a monoatomic ion. (Human Phenotype Ontology, HP_0003111)

Genes (175):
KRAS, PIGT, UFD1, HFE, GTF2I, NHERF1, HBB, ELP1, SLC34A3, SLC26A3, IFT122, SLC12A3, LPIN1, BSND, ABCC6, ATP7B, LIMK1, CASR, AIP, DSG1, SLC4A1, SNX10, FTH1, FTL, COMT,
PREPL, XIAP, TCIRG1, COL4A3, VDR, SLC33A1, CDKN1A, FAH, SDHD, MT-TL1, FXYD2, AP2S1, SEMA3E, WNK1, MT-TH, CDC73, ARVCF, BAZ1B, MEN1, CACNA1S, STXBP2, ELN, SLC3A1, GATA3, BMPR1A,
CCBE1, RYR1, COL3A1, VHL, CYP24A1, HSD11B2, MT-TQ, SUCLG1, SCN4A, HJV, SLC25A38, SCNN1A, HIRA, PTH, GCM2, CYP11B2, CAMKMT, CLDN19, OCRL, RET, SLC30A2, CLCN5, CFTR, SLC7A7, KIF1B,
MT-TS2, GLRX5, KCNJ1, NOTCH3, CHD7, EGF, NR3C2, TBCE, CAV1, MT-TW, MT-CO3, ALDOB, SMAD4, BCS1L, FAM111A, CDKN1B, PTH1R, CLCNKB, KCNJ10, CDKN2B, SCNN1B, PRF1, TNFSF11, COL10A1, ENPP1,
CTNS, FUCA1, FAM20C, CDKN2C, HRAS, KL, AVPR2, ALPL, PHEX, FGFR1, STX11, TNFRSF11B, GNA11, PPM1B, CACNA1D, PGAP2, STX16, CLIP2, SKIC3, SLC2A2, MT-TS1, SLC34A1, GNAS-AS1, TBL2, CYP2R1,
MT-CO1, CLDN16, CLCN7, PIEZO1, STEAP3, KLHL3, CYP27B1, PDGFRB, SARS2, SLC12A1, CLCNKA, RFC2, GALNT3, PUS1, MT-ND6, NR0B1, MT-TF, GNAS, FAT4, GTF2IRD1, CPOX, DMP1, INVS, STOM, CUL3,
SCNN1G, UBR1, CDKN1C, KCNJ5, SDHB, TFR2, ARNT2, CP, CA12, RMRP, AQP2, SLC40A1, FGF23, HAMP, MT-ND1, CYP11B1, TBX1, GP1BB, MT-ND4, MT-CO2, WNK4, MT-ND5, TRPM6, HMBS, INPPL1

Link: http://compbio.charite.de/hpoweb/showterm?id=HP:0003111
